Organism: Mus musculus
Source: Alliance of Genome Resources disease annotations
Evidence codes: IEA electronic annotation

Associated genes (1):
- Gfi1b (growth factor independent 1B): marker via orthology, IEA based on GFI1B (Hsa)

Disease: erythroleukemia
An acute erythroid leukemia characterized by the presence of at least 50% erythroid precursors and at least 20% myeloblasts in the bone marrow.
Identifier: DOID:0080916
Synonyms: Acute Erythroblastic Leukemia; acute erythroblastic leukemias; acute myeloid leukemia, M6; Di Guglielmo's Disease; Di Guglielmo Disease; Di Guglielmos Disease
Parent terms: is a myeloid neoplasm; is a acute erythroid leukemia
